Organism: Homo sapiens
Source: Harmonizome dataset Pathway Commons Protein-Protein Interactions
Set type: interacting protein
Association: protein-protein associations from low-throughput or high-throughput protein-protein interaction data
Measurement: association by data aggregation

Genes (5):
- B3GLCT (beta 3-glucosyltransferase)
- F8 (coagulation factor VIII)
- NRF1 (nuclear respiratory factor 1)
- POFUT2 (protein O-fucosyltransferase 2)
- VWF (von Willebrand factor)

Gene list: ADAMTS13
ADAM metallopeptidase with thrombospondin type 1 motif, 13. This gene encodes a member of a family of proteins containing several distinct regions, including a metalloproteinase domain, a disintegrin-like domain, and a thrombospondin type 1 (TS) motif. The enzyme encoded by this gene specifically cleaves von Willebrand Factor (vWF). Defects in this gene are associated with thrombotic thrombocytopenic purpura. Alternative splicing results in multiple transcript variants. [provided by RefSeq, Jul 2013] (NCBI Entrez Gene Database, 11093)
Link: http://www.ncbi.nlm.nih.gov/gene/11093
